Organism: Drosophila melanogaster
Source: Alliance of Genome Resources curated wild-type expression

Genes expressed here (2):
- Ir75d (Ionotropic receptor 75d): (adult stage, in situ reporter) PMID:21940430
- rn (rotund): (adult stage, in situ reporter) PMID:24268416

Structure: adult olfactory receptor neuron Ir75d ac1
Olfactory receptor neuron Ir75d with its sensory dendrite in an antennal coeloconic sensillum ac1 (Silbering et al., 2011). It responds strongly to changes in humidity (Yao et al., 2005). There are around 15 of these cells per hemisphere (Grabe et al., 2016).
Identifier: FBbt:00110011
Synonyms: ionotropic receptor neuron Ir75d ac1; Ir75d ac1; ORN ac1Z; ORN Ir75d ac1
Parent terms: is a hygrosensory neuron; is a adult olfactory receptor neuron Ir75d
